Gene set: RAD21 K562 hg19
Species: Homo sapiens
Database: Enrichr library ENCODE TF ChIP-seq 2015
Set type: target genes near binding peaks of a transcription factor in ChIP experiments
Resource: http://genome.ucsc.edu/ENCODE/downloads.html

Genes (2100):
A2ML1, AAAS, AADAT, ABCA10, ABCA15P, ABCA17P, ABCA2, ABCA3, ABCB9, ABCC4, ABHD3, ABHD5, ABHD6, ABLIM3, ABO, ABR, ABTB2, ACAD10, ACBD4, ACE, ACOT13, ACP2, ACSM1, ACSS2, ACTL8,
ACTR3C, ACVR1, ADAMTS16, ADAMTS6, ADAMTSL2, ADAMTSL5, ADAP1, ADAT1, ADCK5, ADD2, ADNP, ADORA2B, ADPRS, ADRM1, ADSL, ADSS2, AFDN-DT, AFF1, AFTPH, AGFG1, AGO1, AGO2, AHCY, AHCYL1, AHNAK2,
AHSG, AIF1L, AIPL1, AKAP1, ALAD, ALAS1, ALG10, ALG10B, ALG13, ALK, ALKAL2, ALKBH2, ALKBH4, ALKBH8, ALOXE3, AMFR, AMHR2, AMZ1, ANAPC7, ANKFY1, ANKRD13D, ANKRD17, ANKRD18DP, ANKRD2, ANKRD31,
ANKRD36, ANKRD36B, ANKRD39, ANKRD44, ANKRD46, ANKRD52, ANKRD6, ANKRD63, ANKS6, ANO3, ANO9, ANP32B, ANTXR1, ANXA2P2, ANXA2R, AOC2, AP2A2, AP4B1, AP4E1, APBB2, APEH, API5, APOB, APOBEC3C, APOE,
APOO, APRT, AQP3, AQP7, AQP8, AQR, ARAF, ARAP1, ARF5, ARFRP1, ARG2, ARHGAP22, ARHGAP30, ARHGEF12, ARHGEF16, ARHGEF39, ARHGEF40, ARIH1, ARK2N, ARL2, ARL2-SNX15, ARL4A, ARL8B, ARMC10, ARMC12,
ARMC5, ARMC7, ARPC1A, ARPC3, ARRB2, ARRDC3, ARTN, ARV1, ASB16, ASB6, ASB9P1, ASF1A, ASGR1, ASIC1, ASNSD1, ASTL, ATAD2B, ATF1, ATG16L1, ATG16L2, ATL1, ATL3, ATMIN, ATN1, ATOSB,
ATP10D, ATP2B4, ATP5MC2, ATP5ME, ATP5MJ, ATP6V0CP3, ATP6V0D1, ATP6V1G2, ATXN7L1, AXIN1, AZGP1P1, B3GALNT2, B3GALT4, B3GLCT, B3GNT2, B4GALNT1, B4GALT3, B4GALT4, B4GALT5, BAHD1, BAK1, BAMBI, BARX2, BASP1, BASP1-AS1,
BATF2, BBLN, BBS10, BCAS4, BCL2L1, BCL2L11, BCL7C, BCR, BCRP2, BDH2, BECN1, BEND3, BEST1, BEST4, BHLHE40, BICDL3P, BIRC2, BLTP3A, BMP2K, BNIP1, BNIP2, BNIP3L, BOLA3, BOLA3-DT, BRAP,
BRD8, BRF2, BRIX1, BRWD1, BTBD1, BTBD17, C11orf24, C11orf68, C11orf86, C12orf57, C15orf40, C16orf86, C19orf12, C1GALT1, C1orf220, C1orf52, C1QBP, C1QC, C1QL4, C1R, C1RL, C1S, C20orf203, C2orf42, C3orf18,
C3orf36, C3orf49, C3orf80, C5AR1, C6orf147, C6orf89, C9orf163, CA1, CA13, CA14, CAB39, CABP1, CACNA1S, CACNG7, CAGE1, CALB2, CALCB, CALHM5, CALM2, CAMLG, CAMTA2, CAPN1, CARM1, CARMIL2, CASKIN1,
CASP10, CASP3, CASP8, CASTOR1, CASTOR3P, CATIP, CATSPER4, CATSPERD, CATSPERG, CATSPERT, CATSPERZ, CAV1, CBLN2, CBX6, CCBE1, CCDC124, CCDC142, CCDC144BP, CCDC149, CCDC175, CCDC59, CCDC6, CCDC63, CCDC69, CCDC7,
CCDC71L, CCDC73, CCDC80, CCDC83, CCDC97, CCL1, CCM2, CCND1, CCR1, CCZ1B, CD164, CD274, CD300LG, CD58, CD6, CD80, CD8A, CD99P1, CDC20B, CDC26, CDC37, CDC37L1, CDC42BPG, CDC42SE1, CDC73,
CDH24, CDIPT, CDK17, CDK6, CDKL4, CDS2, CEBPA, CEBPB, CEBPD, CEBPE, CELF1, CELF5, CEMIP2, CENPB, CENPS, CENPS-CORT, CEP104, CEP120, CEP135, CEP57L1, CEP70, CERCAM, CES3, CETN1, CETN4P,
CFAP206, CFAP276, CFAP46, CFAP68, CFAP77, CFD, CFLAR-AS1, CHCHD5, CHD1L, CHD9, CHGB, CHPF, CHRNE, CIB2, CILK1, CIMIP5, CISD3, CITED2, CITED4, CKAP2, CLCF1, CLDN1, CLDN6, CLIP1, CLIP2,
CLTB, CLU, CLUL1, CNEP1R1, CNNM2, CNNM3, CNNM4, CNPY1, CNPY2, CNTFR, COCH, COG2, COIL, COL12A1, COL1A1, COL1A2, COL23A1, COL6A2, COL8A2, COMTD1, COPS7B, COPZ1, COQ10A, CORO1C, CORO2A,
COXFA4L2, COXFA4L3, CPEB3, CPED1, CPNE2, CPSF1, CPZ, CRABP2, CRACR2A, CRB2, CRBN, CREBBP, CREG2, CREM, CRLF3, CRYZ, CSDE1, CSF3, CSHL1, CSK, CSMD3, CSPP1, CSRNP1, CST9, CT62,
CTR9, CUX1, CXCL1, CXorf58, CYB561D1, CYP4V2, CYREN, CYRIB, DAB2, DACT3, DAGLA, DAPK3, DBNDD1, DCAF10, DCLRE1B, DCTN1, DCTN6, DCTPP1, DDX11L10, DDX11L2, DDX18, DDX20, DDX23, DDX27, DDX47,
DDX6, DECR1, DECR2, DEF6, DEF8, DEGS1, DENND4B, DENND5A, DENND6B, DENR, DESI2, DFFB, DGAT1, DGAT2, DGKD, DHRS13, DHRS3, DHRS7, DHX34, DHX8, DIAPH1, DIP2B, DIRC3, DLGAP1-AS1, DLX2,
DLX3, DMAP1, DMTN, DNAAF9, DNAH7, DNAJB2, DNLZ, DNM1, DNM2, DNMBP, DNMT3A, DNMT3B, DNPH1, DNTTIP1, DOC2GP, DOK2, DOP1A, DPH7, DPY19L1, DPYSL5, DRAP1, DRC12, DRC2, DRG2, DTL,
DTWD2, DTX4, DUSP11, DUSP23, DYNC2H1, DYNLL1, DYRK1A, DYRK3, EARS2, ECD, ECE2, ECI1, ECI2, EDAR, EDC4, EDEM2, EDN1, EEA1, EEF1A1, EEF2K, EEIG2, EFCAB13, EFHD1, EFNA4, EFNB1,
EFNB2, EHD2, EHD3, EI24, EID2, EID2B, EIF1B, EIF2B4, EIF2D, EIF4EBP3, ELAPOR1, ELAPOR2, ELF3, ELOF1, ELOVL1, ELOVL2, ELOVL4, ELOVL7, ELP6, EML5, ENDOG, ENKD1, ENOSF1, EOGT, EP400,
EPB41L4B, EPHA1, EPHB1, EPHB3, EPHB6, EPHX1, EPOR, EPPIN, EPPIN-WFDC6, EPRS1, ERCC4, ERCC5, ERLIN2, ERMN, ERMP1, ERP29, ESS2, ESYT1, ESYT2, ETS2, EXD1, EXD3, EXOG, EXT2, EXTL3,
F2R, F5, FA2H, FABP5P3, FADS1, FAM131C, FAM133B, FAM149B1, FAM168A, FAM171A2, FAM184A, FAM193B, FAM194C, FAM220A, FAM222A, FAM241B, FAM3C, FAM50B, FAM66B, FAM78B, FAM86C2P, FAM89B, FAM8A1, FANCI, FBXL13,
FBXL19-AS1, FBXL8, FBXO34, FBXO4, FBXO42, FBXO6, FBXW5, FCHO2, FCHSD2, FDXACB1, FERMT3, FES, FFAR1, FGD6, FGF1, FGF18, FGF7, FGF8, FHIP2A, FIBCD1, FIBP, FIGLA, FIMP1, FITM2, FJX1,
FLJ33065, FLJ33534, FLJ35946, FLJ40852, FLJ45983, FLNB, FLOT2, FLVCR2, FMNL1, FMNL3, FMO4, FNDC1, FNDC5, FNDC8, FNIP1, FNTB, FOXA3, FOXD2-AS1, FOXK1, FOXN2, FOXS1, FRA10AC1, FRG1, FRS3, FSCN1,
FSD1L, FST, FUCA1, FXR1, FXR2, FXYD7, FYB2, FZD4, GAA, GAB3, GABBR2, GABPB2, GABRA5, GABRE, GAD1, GADD45G, GAK, GALE, GALNT10, GALNT11, GALNT2, GALNT4, GATA2, GATA6, GATAD1,
GATB, GBA1, GBA1LP, GBA3, GDE1, GDF15, GDF5, GDNF, GDPD1, GDPD3, GEM, GEMIN4, GET4, GFM1, GGNBP1, GGT7, GH1, GIMAP8, GINS4, GJC3, GLIS2, GLOD5, GLTP, GLUD2, GMPS,
GNAI3, GNAS, GNAT1, GNB1L, GNPDA1, GNPTAB, GOLT1A, GOSR1, GP1BB, GPAT4, GPKOW, GPR142, GPR156, GPR160, GPR37L1, GPRC5B, GPX8, GRAMD1C, GRAMD2A, GRB2, GRIK4, GRIN2A, GRIN3A, GRK2, GRN,
GRPR, GRSF1, GSE1, GSK3A, GSS, GSTA4, GSTP1, GTF2F1, GTSE1, GTSE1-DT, GUCY2EP, GYS1, H19, H2AC21, H2BC17, H3C2, H4C4, H4C8, HACD1, HAO2, HAPLN3, HAS3, HAUS7, HAX1, HBP1,
HBQ1, HCG11, HCG25, HDAC7, HDDC3, HEBP2, HECTD2, HEPACAM2, HES3, HGFAC, HIBCH, HIC1, HINT3, HLCS, HMGB3P1, HNF1A-AS1, HNRNPUL1, HOMER3, HOOK2, HOXB5, HOXC10, HOXD12, HPD, HROB, HS1BP3,
HS3ST3B1, HSD17B10, HSD17B14, HSD17B6, HSD3B7, HSF2BP, HSPA4L, HTR1E, HYAL2, HYOU1, IBA57, ICAM1, IER2, IER3, IFI35, IFT38, IFT46, IFT56, IFT81, IGBP1, IGF2, IGFBP3, IGFBP6, IGSF9, IKZF3,
IL12A, IL17REL, IL6, IL6R, ILK, INKA2, INO80C, INPP5K, INSL6, INSRR, INSYN2B, INTS1, INTS14, INTS3, INTS7, IPO13, IPO9, IQCC, IQGAP2, IRAG1-AS1, IRAK1, IRAK2, IRAK4, IRF2BP1, IRF2BPL,
IRF9, IRGM, IRGQ, IRX5, ISCU, ISG20, ISG20L2, ISLR2, ISOC1, ITGA10, ITGB3, ITLN2, ITM2C, ITPR1, IZUMO4, JADE1, JAK2, JRK, JUND, KAT2B, KAT5, KATNBL1, KCNA7, KCND2, KCNE2,
KCNH1, KCNJ6, KCNK5, KCNT1, KCTD18, KCTD19, KCTD6, KDELR1, KDM3B, KDM7A, KHDC1, KHNYN, KIAA0232, KIAA1191, KIAA1328, KIAA1549, KIF14, KIF18B, KIF20A, KIF20B, KIF21A, KIF26B, KIF5A, KIFAP3, KIFBP,
KIFC3, KIRREL1, KISS1R, KLC3, KLHDC10, KLHDC9, KLHL12, KLHL22, KLHL27, KMO, KMT2E, KMT2E-AS1, KRAS, KRI1, KRTCAP2, LACTB2, LAMC3, LATS2, LBH, LDAF1, LETM2, LGR6, LHFPL5, LIAT1, LIMA1,
LIMK2, LIN54, LINC00229, LINC00240, LINC00466, LINC00475, LINC00482, LINC00518, LINC00574, LINC01600, LINC01621, LINC02210, LINC02716, LINC02875, LINC02913, LIX1, LMBR1L, LMNB1, LMO1, LMOD3, LMTK2, LOC100125556, LOC100127888, LOC100128076, LOC100128164,
LOC100128191, LOC100129196, LOC100130890, LOC100130987, LOC100131096, LOC100131138, LOC100132111, LOC100132273, LOC100132707, LOC100134229, LOC100190940, LOC100287042, LOC100287177, LOC100288069, LOC100288181, LOC100288814, LOC100289019, LOC100306951, LOC100499194, LOC100499227, LOC100505478, LOC100505549, LOC100505622, LOC100505658, LOC100505666,
LOC100505676, LOC100505702, LOC100506068, LOC100506190, LOC100506385, LOC100506474, LOC100506746, LOC100506776, LOC100506866, LOC100507140, LOC100507217, LOC100507246, LOC100507373, LOC100507501, LOC100507577, LOC100630918, LOC100652770, LOC145783, LOC150776, LOC152217, LOC254100, LOC283050, LOC283104, LOC283194, LOC283731,
LOC284009, LOC284632, LOC284801, LOC284837, LOC284950, LOC285375, LOC285548, LOC285626, LOC285847, LOC286186, LOC286467, LOC338588, LOC339524, LOC375295, LOC386597, LOC386758, LOC389247, LOC400752, LOC401463, LOC401588, LOC439949, LOC440028, LOC440117, LOC440356, LOC63930,
LOC641364, LOC644246, LOC645431, LOC646938, LOC648691, LOC653486, LOC727710, LOC728066, LOC728084, LOC729020, LOC730101, LOC730668, LOC731223, LONP1, LPA, LPCAT4, LPGAT1, LPIN1, LPIN3, LRIF1, LRIG2, LRP4, LRRC36, LRRC4C, LRRC71,
LRRC8C, LRRC8C-DT, LRRN3, LRRTM3, LRWD1, LSM11, LSM4, LUC7L2, LYRM9, LYSMD3, LZIC, LZTR1, MACF1, MAF, MAFA, MAGEB2, MALAT1, MAML2, MAN1A1, MAN2C1, MAP1LC3B2, MAP2, MAP3K10, MAP3K20, MAP3K4,
MAP3K5, MAP3K6, MAP4K2, MAP4K5, MAPK1, MAPK14, MAPK1IP1L, MAPK8IP1, MAPK9, MAPKBP1, MAPT, MARCHF5, MARK2, MAT2B, MB, MBLAC2, MBTPS2, MC3R, MCFD2, MCIDAS, MCOLN1, MCUB, MDP1, MED12L, MED23,
MEGF10, MELTF, MELTF-AS1, MEMO1, MERTK, MEST, METAP1, METTL25B, METTL2A, METTL2B, METTL5, MEX3B, MFAP3L, MGC14436, MIA2, MICAL2, MICAL3, MICALL1, MIEN1, MIF4GD, MINDY1, MINDY2, MIR100HG, MIR101-1, MIR1181,
MIR1224, MIR1260B, MIR129-1, MIR130A, MIR1322, MIR138-1, MIR1538, MIR1915, MIR1915HG, MIR197, MIR21, MIR22, MIR26A1, MIR29A, MIR29B1, MIR301B, MIR3131, MIR3158-1, MIR3158-2, MIR3167, MIR3185, MIR3188, MIR3196, MIR3654, MIR3678,
MIR3684, MIR3925, MIR4323, MIR4443, MIR449A, MIR449B, MIR449C, MIR4515, MIR4652, MIR4672, MIR4677, MIR4695, MIR4709, MIR4739, MIR521-1, MIR567, MIR589, MIR601, MIR614, MIR615, MIR638, MIR646HG, MIR718, MIR759, MISO1,
MITD1, MKLN1, MKNK2, MLF2, MLL4, MLLT10, MLLT10P1, MLLT11, MMP17, MND1, MOB1B, MOB3A, MOB3B, MORC2-AS1, MORF4L2, MREG, MRGPRG, MRGPRG-AS1, MRM1, MRNIP, MRPL16, MRPL17, MRPL30, MRPL34, MRPL38,
MRPL39, MRPL4, MRPS12, MRPS2, MRPS6, MSANTD3, MT1DP, MTDH, MTERF1, MTF1, MTHFD1L, MTIF2, MTMR4, MTMR6, MTRES1, MTX1, MUCL1, MXD1, MXI1, MYC, MYCL, MYCN, MYCNOS, MYEOV, MYH7B,
MYL12A, MYLIP, MYO18A, MYO1D, MYO5A, MYO5B, MYO7A, MYOF, MYOM3, MZT2A, N4BP2, N4BP3, NAA20, NABP2, NADK2, NAE1, NBN, NBPF10, NCAM2, NCBP2, NCEH1, NCKAP1, NCKIPSD, NCOA4, NCOA5,
NCOR1, NDFIP1, NDST2, NDUFA7, NDUFAB1, NDUFAF4, NDUFAF6, NDUFB10, NDUFB6, NDUFB7, NDUFS7, NECAB2, NECAP2, NEK1, NEK5, NEK7, NEK8, NES, NETO2, NEU1, NEURL2, NEURL3, NFE2, NFIB, NFKBIA,
NFKBIL1, NFU1, NGFR, NHEJ1, NHLRC1, NIPSNAP2, NLE1, NME1, NME1-NME2, NMNAT1, NMT2, NMU, NMUR1, NOB1, NOL11, NOL3, NOL9, NOM1, NOP10, NOXA1, NPFF, NPM3, NPPA-AS1, NPPC, NPR1,
NPR2, NPTXR, NPY1R, NQO2, NR1D2, NR2C1, NR2F2, NR4A1, NR6A1, NRN1L, NRTN, NSG2, NSMAF, NSMCE2, NSMCE4A, NTHL1, NUCB1, NUDT17, NUDT22, NUDT3, NUP43, NXN, NXPH3, OCRL, ODAD1,
OLFM2, OLFML3, OMA1, OPN5, OR2A14, OR2L13, OR4S1, OR51S1, OS9, OSBPL3, OSBPL6, OSBPL7, OTUD3, OVCA2, OXR1, OXTR, P2RY1, P4HA1, P4HTM, PABPC1L, PAFAH2, PAGE4, PAGR1, PAIP2, PAK1,
PAK6, PALM3, PANK2, PAQR3, PARL, PARM1, PARP14, PARP3, PAX2, PBLD, PCBD2, PCBP1, PCBP1-AS1, PCDH1, PCDH12, PCDHA8, PCDHAC1, PCDHB10, PCDHB13, PCDHB15, PCDHB18P, PCDHB2, PCDHB5, PCDHGA10, PCDHGA11,
PCDHGA12, PCDHGA2, PCDHGA3, PCDHGB3, PCDHGB7, PCNA, PCNX1, PCP4, PCYT1A, PDE11A, PDE3B, PDGFRA, PDLIM1, PDLIM7, PDRG1, PDS5A, PDS5B, PDSS2, PDXK, PDZD9, PEG10, PELI1, PELI2, PERP, PEX10,
PEX26, PFDN4, PGBD2, PHAX, PHF19, PHF24, PHKG1, PHTF2, PI4KA, PIGC, PIGH, PIGO, PIGV, PIK3IP1, PIM1, PINK1, PINX1, PIP4K2A, PIP4P2, PIP5K1C, PIR, PITPNM1, PIWIL3, PKIG, PKN2,
PKN3, PKNOX2, PLA2G1B, PLAGL2, PLCB3, PLCD3, PLCH1, PLCL1, PLEKHG2, PLEKHJ1, PLK3, PLPP6, PLRG1, PLXDC1, PLXNA2, PLXNB3, PMPCB, PNPLA4, PODNL1, POFUT1, POLDIP3, POLM, POLQ, POLR1F, POLR2D,
POLR2H, POLR2J4, POLR3A, POLR3B, POLR3E, POLR3G, POMK, PON3, POU2F1, POU2F2, POU2F3, PPA2, PPARD, PPARGC1B, PPIB, PPIF, PPM1F, PPM1G, PPM1J, PPOX, PPP1CA, PPP1R14A, PPP1R3B, PPP2CB, PPP6C,
PPP6R2, PPY, PRAC2, PRAME, PRDM1, PRDM4, PRDX5, PRELID2, PREP, PRICKLE3, PRICKLE4, PRIM2, PRIMPOL, PRKAB2, PRKAR2B, PRKCG, PRKCH, PRKCQ, PRMT3, PRND, PRPF18, PRPF4, PRPF40B, PRPF6, PRRC2C,
PRSS21, PRSS30P, PRSS35, PRSS41, PRSS48, PRSS50, PRTFDC1, PRUNE1, PSMA1, PSMB4, PSMC3IP, PSMD3, PSMD6, PSMD8, PSMD9, PSMG2, PSMG4, PSORS1C2, PSTPIP2, PTBP3, PTGER1, PTGR1, PTH2R, PTK6, PTP4A2,
PTPN18, PTPN9, PTPRE, PTPRF, PTPRM, PTPRN2, PTPRT, PTPRU, PUS7L, PXDNL, PXN, PXYLP1, PYGB, PYGO2, PYROXD1, QDPR, QRFP, QTMAN, QTRT1, R3HCC1, RAB11A, RAB13, RAB1A, RAB27A, RAB2B,
RAB30, RAB3IP, RAB6A, RABAC1, RABGEF1, RAC3, RAD1, RAD51D, RAD51L3-RFFL, RADIL, RAI14, RALBP1, RAMP1, RAP1GAP, RAPGEF3, RARS1, RASGEF1C, RASGRP1, RBIS, RBM17, RBM19, RBM34, RBM45, RBM4B, RBPJL,
REDIC1, REEP5, RELT, REPS1, RESF1, RFFL, RGMA, RGPD5, RGPD8, RGS3, RGS9, RHOC, RHOF, RHOT2, RIN1, RIOK1, RIT1, RNASE7, RND2, RND3, RNF126, RNF141, RNF144A, RNF146, RNF150,
RNF187, RNF2, RNF214, RNF215, RNF216, RNF216P1, RNF224, RNF24, RNF39, RNF43, RNF7, RNU11, RNU4ATAC, ROBO2, ROM1, ROR2, RP9, RP9P, RPGR, RPIA, RPL10A, RPL10L, RPL36, RPL39L, RPP14,
RPP40, RPRM, RPS10, RPS10-NUDT3, RPS15, RPS28, RPS4X, RREB1, RRP1, RRP1B, RRP8, RRP9, RRS1, RSAD1, RSF1, RSPH3, RSPH6A, RTL10, RUBCN, RUFY2, RUFY4, RUNX1, RUSC2, RWDD3, RXFP3,
RXRA, S100A1, SAA3P, SACK1A, SAE1, SAGE1, SAMD5, SARAF, SARS2, SAT1, SAXO5, SBK2, SCAF11, SCAF8, SCAI, SCAP, SCARA5, SCARNA2, SCG3, SCGB1C1, SCN2A, SCN5A, SCO2, SCRN2, SDC1,
SDF2L1, SDHAP3, SEC14L1, SEC14L5, SEC16A, SEC61A2, SEC62, SECISBP2L, SELL, SEMA3C, SERPINB1, SESN1, SETD2, SF3A2, SF3A3, SFTPA1, SFTPA2, SGCE, SGPL1, SH2B3, SH3BGRL3, SH3GL1, SH3GLB1, SH3KBP1, SHB,
SIGLECL1, SIK2, SIPA1, SIRT3, SIRT4, SKIL, SLAIN2, SLC10A3, SLC11A2, SLC12A2, SLC12A9, SLC14A2, SLC16A1, SLC16A11, SLC19A1, SLC19A2, SLC22A11, SLC25A1, SLC25A15, SLC25A22, SLC25A37, SLC25A39, SLC25A5-AS1, SLC25A51, SLC26A2,
SLC26A5, SLC27A2, SLC27A4, SLC29A3, SLC2A13, SLC2A4, SLC30A5, SLC35B2, SLC35E4, SLC35G2, SLC36A1, SLC37A4, SLC38A4, SLC39A14, SLC52A3, SLC5A3, SLC5A5, SLC60A2, SLC61A1, SLC6A6, SLC9A1, SMAGP, SMARCC2, SMCO4, SMIM29,
SMIM8, SMNDC1, SMPD2, SNAI1, SNAPC5, SNCG, SNHG11, SNHG12, SNHG20, SNORA24, SNORD126, SNORD1C, SNRPD1, SNRPE, SNX10, SNX14, SNX17, SNX18, SNX22, SNX9, SOAT1, SOCS1, SOCS2, SOCS3, SOD2,
SORCS2, SORT1, SOS1, SOST, SOX13, SPACDR, SPAG7, SPAST, SPATA20, SPATA2L, SPECC1L, SPEF1, SPG11, SPG7, SPIRE1, SPNS1, SPOCD1, SPOCK1, SPPL3, SPR, SPRYD7, SRD5A3, SRGAP3, SRPRB, SRRM3,
SRSF4, SRSF9, SSBP2, SSBP4, SSH2, ST18, ST3GAL5, ST6GALNAC2, STAG1, STAG2, STAM2, STARD10, STARD13, STAT1, STAT6, STAU2, STEAP1, STEAP1B, STIM2, STIP1, STK10, STK17A, STK32B, STMN3, STMP1,
STUM, STX2, STX3, STXBP3, STYK1, SUDS3, SUFU, SUGCT, SULF2, SUMF2, SUMO3, SUOX, SUPT3H, SUPT4H1, SURF1, SURF2, SUSD4, SVIL, SVIP, SYCE3, SYNGR2, SYNM, SYNPO2L, SYNRG, SYS1,
SYS1-DBNDD2, TADA1, TAF12, TAF1B, TAF1C, TAF6L, TAFA2, TAMM41, TBC1D8, TBC1D9B, TBL2, TBPL1, TBX1, TBX21, TCEA2, TCHP, TCL1A, TCP11, TCTN3, TDP2, TDRD7, TDRKH, TEDC1, TEF, TEFM,
TEKT4P2, TERC, TESK2, TET1, TFE3, TGFB3, TGM2, TGM5, THAP3, THBD, THBS1, THBS3, THEM5, THEM6, THOC5, THUMPD1, TIMCC, TIMM22, TIMP2, TIPARP, TIPARP-AS1, TIPE2, TIPRL, TLCD1, TLCD3B,
TLE3, TLR10, TM2D3, TM7SF3, TMBIM1, TMC7, TMCO1, TMCO6, TMEM106C, TMEM116, TMEM120A, TMEM131L, TMEM134, TMEM135, TMEM145, TMEM150A, TMEM158, TMEM161A, TMEM170A, TMEM175, TMEM179B, TMEM198, TMEM230, TMEM238, TMEM267,
TMEM272, TMEM39B, TMEM41A, TMEM44, TMEM51, TMEM51-AS1, TMEM65, TMEM82, TMEM92, TMEM95, TMOD4, TMPO, TMPRSS9, TMSB4X, TMT1B, TMTC2, TNFAIP8L2-SCNM1, TNFRSF11A, TNFRSF12A, TNFRSF21, TNIK, TNNI2, TNR, TNS1, TOMM6,
TOR2A, TOR4A, TOX4, TP53BP2, TPD52L1, TPD52L2, TPGS2, TPH2, TPK1, TPPP3, TPST1, TRABD2A, TRADD, TRAF4, TRAM1, TRAM2, TRAPPC3, TRAPPC5, TRAPPC6A, TRIB1, TRIB2, TRIB3, TRIM14, TRIM58, TRIM59,
TRIP4, TRMO, TRPC4AP, TRPM5, TRPT1, TSC22D3, TSEN2, TSFM, TSLIG3C, TSNAXIP1, TSPAN16, TTC13, TTC19, TTC31, TTC33, TTC39A, TTC5, TTC7A, TTC7B, TTC9B, TTLL1, TTLL4, TTYH2, TUBB2A, TUBB6,
TUBBP5, TUFM, TWSG1, TXNRD1, TYRO3, TYW3, U2AF1, UBA6, UBA6-DT, UBE2G1, UBE2K, UBE2L6, UBE2Q1, UBE2T, UBE3D, UBFD1, UBP1, UBR3, ULK3, UPK2, UQCC2, UQCRC1, USB1, USF2, USP2,
USP25, USP4, USP42, UTP6, VAMP4, VAT1, VCAN, VCF2, VEGFA, VPS13C, VPS13D, VPS18, VPS26A, VPS26C, VPS33A, VPS35L, VPS36, VPS37D, VPS4A, VSIR, VSTM2B, VSTM2L, VTA1, VTRNA1-2, VTRNA2-1,
WARS1, WASHC5, WDR18, WDR25, WDR33, WDR38, WDR41, WFDC10A, WFDC3, WNK4, WNT11, WNT9A, WRAP73, WSCD2, XKR9, XPR1, XTBD1, XXYLT1, XYLB, YARS2, YDJC, YEATS4, YKT6, YPEL2, YTHDC2,
YWHAG, YWHAH, YWHAH-AS1, ZBBX, ZBTB17, ZBTB33, ZBTB39, ZC3H10, ZC3H7B, ZCCHC3, ZCCHC4, ZDHHC1, ZDHHC14, ZDHHC2, ZDHHC5, ZFP36L1, ZFYVE28, ZGPAT, ZKSCAN3, ZKSCAN8, ZMIZ1, ZMYND10, ZNF180, ZNF20, ZNF205-AS1,
ZNF212, ZNF219, ZNF25, ZNF268, ZNF274, ZNF280C, ZNF282, ZNF3, ZNF34, ZNF341, ZNF354A, ZNF398, ZNF417, ZNF425, ZNF436-AS1, ZNF487, ZNF491, ZNF554, ZNF555, ZNF576, ZNF582, ZNF592, ZNF593, ZNF600, ZNF611,
ZNF621, ZNF639, ZNF665, ZNF670, ZNF670-ZNF695, ZNF674, ZNF700, ZNF746, ZNF763, ZNF767P, ZNF772, ZNF778, ZNF783, ZNF786, ZNF788P, ZNF843, ZNHIT2, ZNHIT6, ZNRD2, ZNRF1, ZPBP, ZSCAN10, ZSCAN2, ZSCAN20, ZSWIM7
